Gene list: AIDS
Species: Homo sapiens
Database: Harmonizome dataset GWAS Catalog SNP-Phenotype Associations
Description: A Human immunodeficiency virus infectious disease that results_in reduction in the numbers of CD4-bearing helper T cells below 200 per ┬ÁL of blood or 14% of all lymphocytes thereby rendering the subject highly vulnerable to life-threatening infections and cancers, has_material_basis_in Human immunodeficiency virus 1 or has_material_basis_in Human immunodeficiency virus 2, which are transmitted_by sexual contact, transmitted_by transfer of blood, semen, vaginal fluid, pre-ejaculate, or breast milk, transmitted_by congenital method, and transmitted_by contaminated needles. Opportunistic infections are common in people with AIDS. (Human Disease Ontology, DOID_635)
Link: https://www.ebi.ac.uk/gwas/search?query=AIDS
Set type: phenotype
Association: gene-phenotype associations by manual GWAS curation
Measurement: genetic association by data aggregation from genome-wide association and other genetic association studies

Genes (2):
- RXRG (retinoid X receptor gamma)
- TGFBRAP1 (transforming growth factor beta receptor associated protein 1)
